Organism: Rattus norvegicus
Source: Gene Ontology annotations
Aspect: biological process
Evidence codes: IBA biological aspect of ancestor; IEA electronic annotation; ISO sequence orthology; ISS sequence or structural similarity

Genes annotated directly (5):
- 4933427D14Rikl (RIKEN cDNA 4933427D14 gene like): involved in, IEA; ISO
- Iqcb1 (IQ motif containing B1): involved in, IEA; ISO
- Rab34 (RAB34, member RAS oncogene family): involved in, ISS; ISO
- Usp9x (ubiquitin specific peptidase 9, X-linked): involved in, IEA; ISO
- Wdr44 (WD repeat domain 44): involved in, ISS; IBA; ISO

GO term: cytosolic ciliogenesis
The process in which an axoneme is exposed entirely or partially to the cytoplasm or by which the cytoplasmic portion is assembled or extended. Cytosolic ciliogenesis can occur following compartmentalized ciliogenesis, in which the cilium is formed within a compartment separated from the cytoplasm.
Identifier: GO:0061824
Parent terms: is a cilium assembly
